hsa-miR-130a-5p
Homo sapiens, ENCORI (starBase), predicted sites supported by Argonaute CLIP-seq

Targets (1337):
ABCA1, ABCA5, ABI2, ABL2, AC005324.3, AC008758.1, AC019117.1, AC068896.1, AC091551.1, AC092329.3, AC118553.2, AC244197.3, ACAP2, ACER3, ACTN2, ACTN4, ACVR1C, ACVR2A, ACVR2B, ADAM10, ADAM19, ADAM9, ADCY1, ADD3, ADGRG6,
ADGRL3, ADGRL4, ADH5, ADNP, AEBP2, AEN, AFAP1L1, AFDN, AFF1, AFF3, AFF4, AGAP1, AGFG1, AGO2, AHNAK, AHR, AKAP11, AKAP12, AKIRIN1, AL353671.1, AL358113.1, ALAS1, ALDH9A1, ALMS1, ANKFY1,
ANKHD1, ANKIB1, ANKRD50, ANKRD52, ANO5, ANXA2, AP001931.2, AP1S2, APAF1, API5, APLP2, APOLD1, APPBP2, ARF6, ARHGAP20, ARHGAP29, ARHGAP5, ARHGEF10, ARHGEF5, ARID3B, ARL10, ARL14EP, ARL6IP1, ARL8B, ARMC1,
ARNT2, ARPP19, ARPP21, ARRDC3, ARRDC4, ASAP1, ASF1A, ASNS, ATAD1, ATE1, ATG2B, ATMIN, ATP11B, ATP11C, ATP2B2, ATP5MC2, ATP6V1B2, ATP6V1C1, ATP6V1E1, ATP8A1, ATRN, ATXN7, ATXN7L3, ATXN7L3B, AUH,
AUTS2, AVL9, AZIN1, B4GALT3, B4GALT5, B4GALT6, B4GAT1, BACH1, BAZ2B, BBX, BCAT1, BECN1, BET1, BICD2, BLCAP, BLM, BLTP1, BMP2K, BMPR2, BNIP2, BNIP3L, BPNT2, BRAF, BRWD1, BTBD7,
BTBD8, BTLA, C12orf76, C17orf58, C18orf32, C1QL3, C2orf69, C3orf38, C3orf52, C5orf15, C6orf62, C8orf58, CA2, CAB39, CACNA2D1, CACUL1, CADM2, CADM3, CALCRL, CAMK2N1, CAMSAP2, CAPRIN1, CARD8, CASD1, CASP3,
CASP7, CBFA2T2, CBLL1, CBX2, CBX5, CCDC126, CCDC138, CCDC28A, CCDC32, CCDC71L, CCK, CCND1, CCNG1, CCNL1, CCNT1, CCNT2, CCSAP, CCZ1, CD55, CD69, CD93, CD99, CDC23, CDC50A, CDC50B,
CDIN1, CDK17, CDK6, CDS1, CDS2, CEBPA, CELF1, CELF2, CEMIP2, CEP192, CEP350, CFL2, CGGBP1, CHD2, CHD7, CHGB, CHIC1, CHL1, CHML, CHORDC1, CILK1, CKAP4, CLASP2, CLCN3, CLDN12,
CLINT1, CLK2, CLK3, CLMP, CLOCK, CLTC, CMIP, CNN2, CNOT2, CNOT4, CNOT6, CNOT6L, CNOT8, CNTN1, COL4A5, COL6A1, COL6A3, COQ7, COX20, CPD, CPEB2, CPEB3, CPEB4, CPM, CPNE3,
CPOX, CPSF4, CPSF6, CREBBP, CREBZF, CRISPLD1, CRTAP, CSNK2A1, CTBP2, CTCF, CTNNBIP1, CTNND1, CTNND2, CTR9, CTSC, CUX1, CXADR, CXCL12, CXXC4, CYBRD1, CYP51A1, DAPK1, DCAF12, DCBLD2, DCK,
DCLK1, DCP2, DCUN1D1, DCUN1D3, DCUN1D4, DCUN1D5, DDAH1, DDX3X, DDX3Y, DDX47, DDX5, DENR, DEPDC1, DHX15, DIP2B, DIRAS2, DMXL2, DNAJB14, DNAJB4, DNAJB6, DNAJC11, DNAJC12, DNAJC30, DNAJC6, DNER,
DPY19L4, DTNA, DUSP3, DUSP5, DYRK1A, DYRK2, DZIP3, EBF3, EEA1, EEF1AKMT2, EEIG2, EFNA5, EFNB2, EGLN2, EIF1, EIF1AX, EIF2A, EIF3F, EIF4E, EIF4EBP2, ELAVL1, ELF2, ELF4, ELOVL5, EML4,
EMSY, ENC1, ENO2, ENPP4, ENPP5, EOGT, EPAS1, EPC1, EPDR1, EPG5, EPM2AIP1, EPN1, EPS15, ERBB2, ERBB4, ERBIN, EREG, ERI1, ERLIN2, ERO1A, ESRRG, ETNK1, EXOC1, EXOC5, F2R,
FAM107B, FAM120AOS, FAM135A, FAM171A1, FAM222B, FAM234B, FAS, FASTKD3, FAT3, FBN1, FBN2, FBXO10, FBXO11, FBXO3, FBXO30, FBXO32, FBXW11, FDFT1, FEM1C, FGD4, FGF12, FHL2, FIGN, FKBP5, FLVCR1,
FMNL2, FMR1, FNBP1L, FNIP1, FNIP2, FNTA, FOXB1, FOXJ3, FOXK1, FOXL2, FOXN2, FOXO3, FRAT2, FRK, FRY, FRYL, FSD1L, FTH1, FUBP3, FUCA1, FUT4, FZD3, FZD5, G2E3, G3BP1,
G3BP2, GAB2, GABPA, GABRB2, GABRB3, GALNT1, GBX2, GCNT4, GCOM1, GET1, GFOD1, GFPT1, GGA3, GHITM, GIMAP7, GJA1, GK5, GLCE, GLO1, GLS, GLYR1, GNAI3, GNB4, GNPDA1, GOLM1,
GOLM2, GOPC, GPAT3, GPATCH2L, GPBP1, GPR180, GPRC5B, GPSM1, GRIK2, GRK2, GSK3B, GTF3C4, GUCY1B1, GXYLT1, HAPSTR1, HAS2, HAUS3, HAUS6, HDAC2, HDDC2, HDGFL3, HEATR5A, HEBP1, HECA, HEG1,
HELZ, HEXIM1, HHIP, HIC1, HIPK2, HIPK3, HIVEP2, HMCN1, HMGB2, HMGCS1, HMGXB4, HNF4G, HNRNPA2B1, HNRNPC, HNRNPDL, HNRNPU, HNRNPUL2, HNRNPUL2-BSCL2, HOXA3, HOXC11, HOXC4, HOXD10, HS2ST1, HS6ST2, HS6ST3,
HSDL1, HSP90B1, HSPA12A, HSPA13, HSPA4L, HSPH1, HTT, HYCC2, ICMT, ID4, IDH1, IDS, IFIT5, IGDCC3, IGF1, IL11, IL1RAP, IL21R, IL6R, INO80D, INPP5A, IPCEF1, IPMK, IPO5, IPO8,
IPPK, IQANK1, IREB2, IRF2, ITGA1, ITGBL1, ITM2A, IVD, JAG1, JAK1, JAM2, JAM3, JARID2, JAZF1, JCAD, JMJD1C, KBTBD11-OT1, KBTBD8, KCNAB1, KCNK5, KCTD3, KCTD7, KDM4A, KDM5A, KDM7A,
KIDINS220, KIF1B, KITLG, KLF10, KLF12, KLF3, KLF5, KLHL15, KLHL24, KLHL5, KMT2C, KMT2D, KMT5A, KPNA1, KPNA4, KPNA5, KPNB1, KRAS, LAMP1, LAMTOR1, LANCL1, LASP1, LBR, LCOR, LDHB,
LEMD3, LHFPL2, LIFR, LIMK2, LIN28B, LIN7C, LINGO1, LIPA, LITAF, LMNB1, LNPEP, LONRF2, LPAR1, LPGAT1, LPL, LPP, LRBA, LRCH1, LRCH2, LRIG1, LRP12, LRP1B, LRPPRC, LRRC4, LRRC58,
LRRC8C, LRRTM2, LSAMP, LTV1, LUC7L3, MACC1, MACF1, MADD, MAML1, MAN1A2, MAP2K4, MAP3K1, MAP3K2, MAP3K20, MAP3K21, MAP3K3, MAP3K5, MAP3K8, MAP4, MAP4K3, MAP4K4, MAP7D1, MAPK14, MAPRE1, MAPRE2,
MARCHF5, MARCKS, MARCKSL1, MAT2A, MBLAC2, MBNL1, MBOAT2, MBTD1, MCFD2, MCM4, MDFIC, MDM2, MED13L, MED21, MED4, MEGF10, MESD, MET, MEX3C, MFAP3L, MFHAS1, MFSD8, MIA2, MICU3, MIDN,
MIER3, MIGA1, MIMS2, MINDY2, MIS18A, MKLN1, MLLT10, MMGT1, MOB1B, MOGS, MRC1, MRC2, MRPL35, MRPS35, MRS2, MSH6, MSI2, MSL1, MSL2, MSMO1, MT2A, MTERF1, MTF1, MTMR9, MTUS1,
MYCT1, MYH10, MYL12B, MYNN, MYO9A, N4BP1, N4BP2L1, N4BP2L2, NAA15, NAA50, NACC1, NACC2, NAP1L1, NAP1L3, NAP1L5, NCAM2, NCBP1, NCBP3, NCOA1, NCOA2, NCOA4, NCOA6, NDC1, NDFIP2, NDST1,
NDUFA2, NDUFA5, NDUFAF4, NDUFC1, NECAB1, NEDD4, NEFL, NEGR1, NEK6, NEK7, NEMP1, NFE2L2, NFIA, NFIB, NFIX, NIN, NIPSNAP2, NLGN1, NLK, NOAZFP, NOL4, NOL4L, NPR3, NR6A1, NRBP1,
NRCAM, NRGN, NRXN1, NRXN3, NSD2, NT5DC3, NTN4, NTRK3, NUAK2, NUCKS1, NUDCD2, NUDT3, NUFIP2, NUP50, NUP58, NUS1, NXF1, OBI1, OGT, OLA1, OLR1, OPALIN, ORMDL1, OSBPL8, OTUB1,
OTUD4, OXCT1, P3R3URF-PIK3R3, PAFAH1B1, PAK2, PAK6, PALLD, PALS1, PAPOLG, PARD6B, PAX5, PAXBP1, PBRM1, PBX1, PCDHA1, PCDHA10, PCDHA11, PCDHA12, PCDHA13, PCDHA2, PCDHA3, PCDHA4, PCDHA5, PCDHA6, PCDHA7,
PCDHA8, PCDHA9, PCDHAC1, PCDHAC2, PCGF1, PCLO, PCMTD2, PDCD4, PDE4B, PDE7A, PDE8A, PDE8B, PDGFA, PDIA6, PDK4, PDPK1, PDS5B, PGRMC2, PHACTR2, PHF6, PHLDA1, PIGK, PIGS, PIK3C2A, PIK3R3,
PIP4K2B, PITPNA, PJA1, PJA2, PKDCC, PKIA, PKP2, PKP4, PLAU, PMAIP1, PNMA1, PNMA2, PNN, PNRC1, PNRC2, POGZ, POLR1F, POLR2M, POM121, POM121C, POU2F1, PPARA, PPAT, PPFIA2, PPFIBP1,
PPIF, PPM1A, PPM1D, PPP1CB, PPP1R12A, PPP1R14C, PPP1R3C, PPP2R3A, PPP2R5E, PPP4R2, PPP5C, PPP6C, PPWD1, PRDM1, PRDM2, PRDX3, PRELID3B, PREP, PRKAR1A, PRKCA, PRKCE, PRKCSH, PRKD3, PRLR, PROSER1,
PRR14L, PRRG1, PRRG4, PRTG, PSD3, PTAR1, PTBP3, PTEN, PTGER4, PTK2B, PTP4A2, PTPDC1, PTPN11, PTPN14, PTPRB, PUM2, PURA, PURB, PWWP2A, PXDN, QKI, QSER1, QSOX2, RAB11FIP2, RAB14,
RAB35, RAB39B, RAB3C, RAB3IP, RAB4B-EGLN2, RAB8B, RACGAP1, RAD21, RAD23B, RAI14, RAP1A, RAP1B, RAP2B, RAPGEF2, RASSF3, RASSF8, RBL2, RBM12B, RBM25, RBM27, RBM47, RBSN, RBX1, RC3H2, RCBTB1,
RCHY1, RCN1, RCOR1, RDH10, REEP1, REEP5, REPS2, RETREG3, RFFL, RFK, RFX3, RHOBTB1, RIC1, RIDA, RIF1, RIGI, RIPOR2, RIT1, RNF10, RNF111, RNF141, RNF144B, RNF146, RNF152, RNF217,
RNF38, ROBO1, ROCK1, ROR1, RORA, RPIA, RPL17-C18orf32, RPL31, RPN2, RPRD2, RPS10-NUDT3, RPTOR, RRAGD, RRAS2, RREB1, RRP15, RSBN1, RUNX1, RUNX1T1, RYBP, S100PBP, SACS, SAFB, SAFB2, SAMD8,
SAMTOR, SATB1, SATB2, SBNO1, SCAF4, SCG5, SCN2A, SCRG1, SDCBP, SDHAF2, SEC14L1, SEC23A, SEC23IP, SEC24A, SECISBP2, SEH1L, SELENOI, SEMA5A, SEMA6D, SENP6, SEPHS1, SEPTIN11, SEPTIN3, SERINC1, SERINC3,
SERTAD4, SESN2, SESN3, SET, SETD1B, SETD2, SF3B3, SFT2D1, SFXN5, SGK1, SGPP1, SH2B3, SH3BP5, SH3PXD2A, SHB, SHTN1, SIK2, SIKE1, SIPA1L1, SIRPA, SIX4, SKAP2, SLC11A2, SLC12A2, SLC16A6,
SLC17A5, SLC1A1, SLC1A3, SLC20A1, SLC25A24, SLC25A36, SLC25A4, SLC30A1, SLC35B4, SLC36A4, SLC38A2, SLC38A9, SLC39A10, SLC44A5, SLC4A10, SLC4A4, SLC4A7, SLC5A3, SLC71A1, SLC7A1, SLC7A11, SLC7A2, SLC9A1, SLC9A6, SLCO4C1,
SMAD3, SMAD4, SMAD5, SMARCC1, SMC1A, SMCO4, SMIM13, SMIM3, SMS, SMURF2, SNAI2, SNRK, SNRPC, SNRPE, SNTB2, SNX24, SNX25, SNX27, SNX5, SOS1, SOWAHC, SOX5, SPCS3, SPIN1, SPIN4,
SPOCK1, SPOPL, SPRY2, SPSB4, SPTAN1, SPTLC2, SPTSSB, SPTY2D1, SRGAP1, SRPK1, SRPK2, SS18, SSBP2, SSH2, SSR1, SSR3, ST6GALNAC3, ST7, STAM2, STARD7, STAT5B, STEAP2, STK35, STK4, STRN,
STRN3, STT3B, STX12, STX17, STX3, STXBP5L, STXBP6, SUB1, SUCO, SV2A, SVIP, SWT1, SYNCRIP, SYNE1, SYNJ1, SYNM, SYNPO2, SYNRG, SYS1, SYT1, SYT11, SYT4, TACC1, TADA1, TAF1D,
TAF9B, TANC1, TANK, TAOK1, TARDBP, TASOR2, TATDN3, TBC1D24, TBC1D32, TBC1D4, TBC1D9, TBCA, TBX5, TCP11L1, TEAD1, TEK, TENM3, TENT5A, TES, TET3, TEX15, TFAM, TFPI2, TFRC, TGFA,
TGFB2, TGFBR2, TGFBR3, TGIF1, THRAP3, THRB, THSD4, THUMPD3, TIA1, TIPARP, TJP1, TJP2, TK2, TLE1, TLE4, TLK1, TM9SF3, TMA16, TMCC3, TMED10, TMED5, TMED7, TMEM101, TMEM109, TMEM128,
TMEM150C, TMEM167A, TMEM170A, TMEM170B, TMEM178B, TMEM182, TMEM245, TMEM263, TMEM33, TMEM38B, TMEM50A, TMEM64, TMEM68, TMEM70, TMEM87B, TMOD2, TMOD3, TMPO, TNFAIP3, TNFRSF10B, TNKS2, TNPO1, TNRC6A, TNRC6B, TNRC6C,
TOB2, TOMM70, TOP1, TOP2B, TOPBP1, TOX, TOX3, TPM1, TRAK2, TRAPPC11, TRAPPC2, TRAPPC6B, TRIB1, TRIM2, TRIM33, TRIM35, TRIM36, TRIM37, TRIOBP, TRMT10A, TRPS1, TRRAP, TSLIG3A, TSNAX, TSPYL4,
TSR2, TTBK2, TTC3, TTLL7, TTPAL, TUSC2, TXLNG, TXNRD1, UACA, UBA6, UBAP2, UBE2D1, UBE2D3, UBE2G1, UBE2K, UBE2O, UBE2R2, UBE2V2, UBE4A, UBL3, UBN2, UBR3, UFM1, UHMK1, UMPS,
UNC13A, UQCC1, UQCR10, UQCRFS1, USF3, USO1, USP31, USP46, USP53, USP9X, USP9Y, VAPA, VCAN, VCP, VCPIP1, VCPKMT, VEZT, VHL, VKORC1L1, VPS13A, VPS35, VPS4B, VPS50, VRK3, VTI1B,
WAC, WASF1, WASF2, WASF3, WASL, WBP2, WDFY1, WDR33, WDR36, WDR37, WDR48, WEE1, WHAMM, WNK1, WSB1, WSCD1, WTAP, WWC2, XIAP, XPNPEP3, XPO1, XRN1, YES1, YOD1, YTHDF1,
YTHDF3, YWHAE, YWHAG, ZBED1, ZBTB1, ZBTB11, ZBTB18, ZBTB2, ZBTB34, ZBTB37, ZBTB38, ZBTB43, ZBTB44, ZC3H12C, ZC3H13, ZCCHC2, ZDBF2, ZDHHC17, ZEB1, ZFHX3, ZFHX4, ZFP62, ZFP69B, ZHX1, ZIC1,
ZIC5, ZKSCAN1, ZMYM2, ZNF100, ZNF107, ZNF114, ZNF117, ZNF138, ZNF140, ZNF141, ZNF148, ZNF189, ZNF195, ZNF207, ZNF208, ZNF212, ZNF226, ZNF227, ZNF230, ZNF234, ZNF236, ZNF24, ZNF253, ZNF254, ZNF257,
ZNF267, ZNF273, ZNF280C, ZNF281, ZNF286A, ZNF292, ZNF320, ZNF326, ZNF329, ZNF343, ZNF382, ZNF417, ZNF419, ZNF429, ZNF43, ZNF430, ZNF431, ZNF441, ZNF451, ZNF462, ZNF468, ZNF469, ZNF493, ZNF506, ZNF507,
ZNF518A, ZNF518B, ZNF525, ZNF550, ZNF569, ZNF579, ZNF587, ZNF616, ZNF627, ZNF655, ZNF664, ZNF669, ZNF675, ZNF678, ZNF680, ZNF681, ZNF682, ZNF695, ZNF697, ZNF704, ZNF708, ZNF709, ZNF714, ZNF717, ZNF721,
ZNF724, ZNF730, ZNF732, ZNF737, ZNF765, ZNF780B, ZNF786, ZNF805, ZNF91, ZNF92, ZNRF2, ZYG11B
